thiomorpholine-carboxylate dehydrogenase activity
Macaca mulatta, Gene Ontology annotations

Catalysis of the reaction: NAD(P)+ + thiomorpholine-3-carboxylate = NAD(P)H + 3,4-dehydro-1,4-thiomorpholine-3-carboxylate.

Identifier: GO:0047127
Parent terms: is a oxidoreductase activity, acting on the CH-NH group of donors, NAD or NADP as acceptor
Aspect: molecular function
Evidence codes: IEA electronic annotation

Genes annotated directly (1):
- CRYM (crystallin mu): enables, IEA
